Organism: Macaca mulatta
Source: Gene Ontology annotations
Aspect: biological process
Evidence codes: IBA biological aspect of ancestor; IEA electronic annotation; ISS sequence or structural similarity

Genes annotated directly (8):
- TFE3 (transcription factor binding to IGHM enhancer 3): involved in, IEA; ISS
- TNFRSF18 (TNF receptor superfamily member 18): involved in, IBA
- TGFB2 (transforming growth factor beta 2): involved in, ISS
- EPB41L5 (erythrocyte membrane protein band 4.1 like 5): involved in, IBA
- FRMD5 (FERM domain containing 5): involved in, IEA; IBA
- ADGRG1 (adhesion G protein-coupled receptor G1): involved in, IEA; ISS
- EPB41L4B (erythrocyte membrane protein band 4.1 like 4B): involved in, IBA; IEA
- HYAL1 (hyaluronidase 1): involved in, IEA; ISS

Genes annotated directly: involved in, IEA (32):
- IL12B (interleukin 12B)
- DSG2 (desmoglein 2)
- IBSP (integrin binding sialoprotein)
- PRKD2 (protein kinase D2)
- THY1 (Thy-1 cell surface antigen)
- P4HB (prolyl 4-hydroxylase subunit beta)
- CCL5 (C-C motif chemokine ligand 5)
- PKP3 (plakophilin 3)
- ITGAV (integrin subunit alpha V)
- PRKCA (protein kinase C alpha)
- TNF (tumor necrosis factor)
- VEGFA (vascular endothelial growth factor A)
- CHRD (chordin)
- IL12A (interleukin 12A)
- ERBB2 (erb-b2 receptor tyrosine kinase 2)
- TGM2 (transglutaminase 2)
- AZU1 (azurocidin 1)
- TNFSF18 (TNF superfamily member 18)
- PTPRJ (protein tyrosine phosphatase receptor type J)
- PPP3CA (protein phosphatase 3 catalytic subunit alpha)
- TEK (TEK receptor tyrosine kinase)
- STX3 (syntaxin 3)
- MDK (midkine)
- C1QBP (complement C1q binding protein)
- DUSP26 (dual specificity phosphatase 26)
- TMEM102 (transmembrane protein 102)
- BAG4 (BAG cochaperone 4)
- EPHA4 (EPH receptor A4)
- FUT7 (fucosyltransferase 7)
- ATM (ATM serine/threonine kinase)
- RHOD (ras homolog family member D)
- SFN (stratifin)

Further genes annotated to more specific terms (258):
A0A5F8AH81, A0A5F8AMA2, A0A5F8ASX1, ABL1, ADAM19, ADAM9, AGER, AGR2, AIF1, AIFM3, ALOX15, ALOX5, AMBRA1, ANKRD28, ANXA1, AP3B1, APOA1, B2M, B7, BCL6, BMP7, BRD2, CALR, CARD11, CARMIL1,
CASS4, CBFB, CCDC80, CCDC88B, CCL21, CCL28, CCR2, CCR7, CD160, CD1D, CD209, CD274, CD276, CD28, CD36, CD3E, CD40LG, CD44, CD46, CD47, CD5, CD6, CD80, CD81, CDC42,
CDH13, CDK6, CHST2, CIB1, CITED2, COL16A1, COL26A1, COMMD3, CRK, CRKL, CTNNB1, CTSG, CX3CL1, CXCL13, CYRIB, DENND6A, DOCK5, DOCK8, DPP4, DUSP10, ECM2, EFEMP2, EFNB2, EMID1, EMILIN1,
EMILIN2, EP300, EPHA1, ETS1, F11R, F7DKI0, FADD, FBLN2, FBXO38, FCHO1, FERMT1, FERMT2, FGA, FGB, FGG, FGR, FLNA, FN1, FOXC2, FOXO3, FOXP3, FUT1, FYN, GATA3, GCNT1,
GCNT2, GFUS, GLI3, GSK3B, HAS2, HAVCR2, HHLA2, HRG, HSPD1, ICOS, ICOSLG, IGF1, IGF2, IGFBP2, IHH, IL12RB1, IL15, IL18, IL1A, IL1B, IL2, IL21, IL23A, IL2RA, IL36B,
IL4, IL4I1, IL6, IL6ST, ILK, IRAK1, JAK1, JAK2, JUP, KAT5, KDR, KLHL25, LCK, LEP, LIF, LOC114670534, LOC114675520, LOC693438, LOC715912, LOC716034, MAGI1, MALT1, MAMU-DMA, MAMU-DOA, MAMU-DPA,
Mamu-DPA1, MAMU-DRA, MAMU-DRB1, MAMU-E, MEGF10, MMRN1, MYADM, MYOC, NCK1, NCK2, NCKAP1L, NEDD9, NFAT5, NKAP, NLRP3, NODAL, NR4A3, NRP1, NXPE3, OLFM4, OPA1, PCK1, PDGFB, PDPN, PIEZO1,
PIK3R6, PKP1, PLAUR, PLEKHA2, PLPP3, PODXL, PPM1F, PRKAA1, PRKCQ, PRKCZ, PTK2B, PTPN11, PTPN22, PTPN23, PTPN6, PTPRC, PTPRU, PYCARD, Q9BDM6, RAC3, RAG1, RARA, RASAL3, RASGRP1, RELA,
RELL2, RET, RHOA, RHOH, RIN2, ROCK1, RRAS, RREB1, RUNX3, SART1, SELE, SELP, SHH, SIRPA, SKAP1, SMAD7, SOCS1, SOCS5, SOX13, SOX4, SRC, ST3GAL4, STK4, SYK, TAPBPL,
TESK1, TFRC, TGFB1, TGFBR2, TMIGD2, TNFRSF13C, TNFRSF14, TNFSF11, TNFSF14, TNFSF4, TNFSF9, TRAF6, TRIOBP, TSC1, TYK2, UNC13D, UTRN, VAV1, VCAM1, VIT, VNN1, VSIR, WNT4, XBP1, YES1,
YWHAG, ZAP70, ZBTB1, ZBTB16, ZBTB7B, ZMIZ1, ZP3, ZP4

GO term: positive regulation of cell adhesion
Any process that activates or increases the frequency, rate or extent of cell adhesion.
Identifier: GO:0045785
Synonyms: up regulation of cell adhesion; up-regulation of cell adhesion; upregulation of cell adhesion
Parent terms: is a regulation of cell adhesion; is a positive regulation of cellular process
Regulates: positively regulates cell adhesion
Child terms with annotated genes: positive regulation of cell-substrate adhesion (73); positive regulation of cell-cell adhesion (201); positive regulation of cell adhesion mediated by integrin (17)
